Organism: Homo sapiens
Source: Harmonizome dataset HPO Gene-Disease Associations
Set type: phenotype
Association: gene-phenotype associations by mapping disease genes to disease phenotypes
Measurement: association by data aggregation

Genes (261):
ABCC6, ABCC9, ADAMTS2, ADAMTSL2, AIP, AKR1D1, ALPL, ANO5, ANOS1, ANTXR2, AR, ARMC5, ASAH1, ATP7A, ATP7B, AVP, B3GALT6, B3GAT3, B4GALT7, BAAT, BANF1, BAZ1B, BMP1, BMP15, BRAF,
BRCA2, BRIP1, CA2, CANT1, CASR, CAVIN1, CBS, CCN6, CDKL5, CHD7, CHST3, CLCN5, CLCN7, CLIP2, COG1, COL1A1, COL1A2, COL7A1, COX4I2, CRTAP, CTC1, CTDP1, CTNS, CYP19A1, CYP27A1,
CYP27B1, CYP2R1, DCHS1, DKC1, DKK1, DMP1, DUSP6, EFEMP2, EHHADH, EIF2AK3, ELN, ENPP1, EPHX1, ERCC4, ERCC6, ESR1, FAH, FANCA, FANCB, FANCC, FANCD2, FANCE, FANCF, FANCG, FANCI,
FANCL, FANCM, FAT4, FBLN5, FBN1, FBN2, FEZF1, FGF17, FGF23, FGF8, FGFR1, FKBP10, FKBP14, FLRT3, FOXG1, FSHR, G6PC1, GALNS, GALT, GATA1, GBA1, GK, GLA, GLB1, GNA11,
GNAS, GNPAT, GNPTAB, GNPTG, GORAB, GTF2I, GTF2IRD1, HAMP, HBB, HESX1, HFE, HGD, HJV, HPGD, HRAS, HS6ST1, HSD17B4, HSD3B7, HSPG2, IFITM5, IFT122, IFT43, IGF1, IL17RD, IRX5,
KCNJ1, KCNJ8, KIF1A, KISS1R, KRAS, LBR, LETM1, LIFR, LIMK1, LMNA, LRP5, MAFB, MALT1, MECP2, MGAT2, MMP1, MMP13, MMP14, MMP2, MTAP, NAGA, NDN, NELFA, NFIX, NHERF1,
NHP2, NOP10, NOTCH2, NPR2, NR5A1, NSD2, NSMF, NTNG1, OCRL, OFD1, P3H1, PALB2, PCCA, PCCB, PDE11A, PDE8B, PEPD, PEX12, PHEX, PHGDH, PIGT, PLOD1, PLOD2, PLOD3, PLS3,
PMM2, POF1B, POLD1, PRDM5, PRKACA, PRKAR1A, PROK2, PROKR2, PSAP, PSAT1, PSMB8, PSMC3IP, PTEN, PTH1R, PYCR1, RAB3GAP1, RAD51C, RECQL4, RETREG1, RFC2, RIN2, RNU4ATAC, RTEL1, RUNX2, SBDS,
SC5D, SCARB2, SCN9A, SEC23A, SEMA3A, SERPINH1, SKI, SLC12A1, SLC17A5, SLC25A19, SLC2A2, SLC34A1, SLC34A3, SLC37A4, SLC39A13, SLC4A1, SLC7A7, SLCO2A1, SLX4, SMAD3, SMARCAL1, SMPD1, SMS, SNRPN, SNX10,
SOX10, SP7, SPRY4, STAT3, TACR3, TBL2, TCIRG1, TERC, TERT, TGFBR2, TINF2, TJP2, TMEM165, TNFRSF11B, TNFSF11, TREM2, TRMT10A, TRPS1, TRPV4, TYR, TYROBP, UROS, USB1, VDR, VPS53,
WDR11, WDR19, WDR35, WNK1, WNT1, WNT3A, WRAP53, WRN, ZBTB20, ZMPSTE24, ZNF469

Set: reduced bone mineral density
A reduction of bone mineral density, that is, of the amount of matter per cubic centimeter of bones. (Human Phenotype Ontology, HP_0004349)
Link: http://compbio.charite.de/hpoweb/showterm?id=HP:0004349
